# decreased vocalization

Organism: Mus musculus
Source: Mouse Genome Informatics, Mammalian Phenotype annotations of single-gene genotypes

decrease in the production of vocal sound

Genes whose perturbation gives this phenotype (45):
- Nlgn4l (neuroligin 4-like): Nlgn4l<Gt(XST093)Byg>/Nlgn4l<Gt(XST093)Byg> PMID:18227507
- Tor1a (torsin family 1, member A (torsin A)): Tor1a<tm1Wtd>/Tor1a<tm1Wtd> PMID:16364897; Tor1a<tm2Wtd>/Tor1a<tm2Wtd> PMID:16364897
- Nlgn3 (neuroligin 3): Nlgn3<tm1Bros>/Nlgn3<tm1Bros> PMID:19243448; Nlgn3<tm1.1Htz>/Y PMID:19360662
- Tcf4 (transcription factor 4): Tcf4<tm1Zhu>/Tcf4<+> PMID:27568567
- Tacr1 (tachykinin receptor 1): Tacr1<tm1Rhn>/Tacr1<tm1Rhn> PMID:11172050
- Nsf (N-ethylmaleimide sensitive fusion protein): Nsf<tm1Himat>/Nsf<+> PMID:34745222
- Iqsec2 (IQ motif and Sec7 domain 2): Iqsec2<em1Frk>/Y PMID:31978606
- Elp2 (elongator acetyltransferase complex subunit 2): Elp2<em2Bjw>/Elp2<em2Bjw> PMID:33976153; Elp2<em2Bjw>/Elp2<em3Bjw> PMID:33976153
- Cacna1c (calcium channel, voltage-dependent, L type, alpha 1C subunit): Cacna1c<tm2Itl>/Cacna1c<+> PMID:21878566
- Lbr (lamin B receptor): Lbr<ic>/Lbr<ic>
- Ube3b (ubiquitin protein ligase E3B): Ube3b<tm1a(EUCOMM)Hmgu>/Ube3b<tm1a(EUCOMM)Hmgu> PMID:30808755
- Nexmif (neurite extension and migration factor): Nexmif<tm1(KOMP)Wtsi>/Y PMID:31704787
- Taok1 (TAO kinase 1): Taok1<em1Bcgen>/Taok1<+> PMID:37656623
- Ank2 (ankyrin 2, brain): Ank2<em1Bnt>/Ank2<em1Bnt> PMID:31285321; Ank2<tm1Bnt>/Ank2<tm1Bnt> PMID:31285321
- Tbx1 (T-box 1): Tbx1<tm1Bem>/Tbx1<+> PMID:21908517
- Gch1 (GTP cyclohydrolase 1): Gch1<em1Ypt>/Gch1<em1Ypt> PMID:30742839
- Cttnbp2 (cortactin binding protein 2): Cttnbp2<em2Yph>/Cttnbp2<+> PMID:32492416
- Slc6a4 (solute carrier family 6 (neurotransmitter transporter, serotonin), member 4): Slc6a4<tm2.1Rbl>/Slc6a4<tm2.1Rbl> PMID:22431635
- Plp1 (proteolipid protein (myelin) 1): Plp1<jp>/Y PMID:8187967
- Lrfn2 (leucine rich repeat and fibronectin type III domain containing 2): Lrfn2<tm1.1Jaru>/Lrfn2<tm1.1Jaru> PMID:28604739
- Dlg4 (discs large MAGUK scaffold protein 4): Dlg4<tm2.1Grnt>/Dlg4<tm2.1Grnt> PMID:20952458
- Arhgap32 (Rho GTPase activating protein 32): Arhgap32<tm1Taki>/Arhgap32<tm1Taki> PMID:26979507
- Ndufs4 (NADH:ubiquinone oxidoreductase core subunit S4): Ndufs4<tm1.1Rpa>/Ndufs4<tm1.1Rpa> PMID:20534480
- Tbr1 (T-box brain transcription factor 1): Tbr1<tm1Jlr>/Tbr1<+> PMID:24441682
- Slc9a9 (solute carrier family 9 (sodium/hydrogen exchanger), member 9): Slc9a9<tm1.1Yzj>/Slc9a9<tm1.1Yzj> PMID:26755066
- Akr1c14 (aldo-keto reductase family 1, member C14): Akr1c14<tm1.1Penn>/Akr1c14<tm1.1Penn> PMID:34400844
- Dyrk1a (dual-specificity tyrosine phosphorylation regulated kinase 1a): Dyrk1a<em1Kzy>/Dyrk1a<+> PMID:29223763
- Mkks (McKusick-Kaufman syndrome): Mkks<tm1Vcs>/Mkks<tm1Vcs> PMID:15772095
- Chrm5 (cholinergic receptor, muscarinic 5): Chrm5<tm1Yeo>/Chrm5<tm1Yeo> PMID:18382674
- Cntnap2 (contactin associated protein-like 2): Cntnap2<tm1Pele>/Cntnap2<tm1Pele> PMID:21962519
- Gskip (GSK3B interacting protein): Gskip<tm1.2Ekn>/Gskip<tm1.2Ekn> PMID:26582204
- Adnp (activity-dependent neuroprotective protein): Adnp<em1Goz>/Adnp<+> PMID:34865853
- Gnb1 (guanine nucleotide binding protein (G protein), beta 1): Gnb1<em1Dgold>/Gnb1<+> PMID:37275776
- Tcf20 (transcription factor 20): Tcf20<em1Jwji>/Tcf20<em1Jwji> PMID:32510763; Tcf20<em1Jwji>/Tcf20<+> PMID:32510763
- Fmr1 (fragile X messenger ribonucleoprotein 1): Fmr1<tm1.1Ics>/Fmr1<tm1.1Ics> PMID:33692361
- Prex1 (phosphatidylinositol-3,4,5-trisphosphate-dependent Rac exchange factor 1): Prex1<tm1Hcew>/Prex1<tm1Hcew> PMID:26621702
- Grin1 (glutamate receptor, ionotropic, NMDA1 (zeta 1)): Grin1<tm1Bhk>/Grin1<tm1Bhk> PMID:22726567
- Foxp2 (forkhead box P2): Foxp2<tm1Bux>/Foxp2<tm1Bux> PMID:15983371; Foxp2<tm1Bux>/Foxp2<+> PMID:15983371; Foxp2<tm1Momo>/Foxp2<tm1Momo> PMID:18287060; 2 more
- Sh3rf2 (SH3 domain containing ring finger 2): Sh3rf2<tm1Zhxu>/Sh3rf2<+> PMID:30540932
- Shank2 (SH3 and multiple ankyrin repeat domains 2): Shank2<tm1Mgle>/Shank2<tm1Mgle> PMID:22699620
- Shank3 (SH3 and multiple ankyrin repeat domains 3): Shank3<tm1.2Bux>/Shank3<+> PMID:21167025; Shank3<tm2.2Yhj>/Shank3<tm2.2Yhj> PMID:27161151; Shank3<tm2.1Bux>/Shank3<tm2.1Bux> PMID:30302388; 2 more
- Dlgap4 (DLG associated protein 4): Dlgap4<Gt(XH723)Byg>/Dlgap4<Gt(XH723)Byg> PMID:30664629
- Hnrnpu (heterogeneous nuclear ribonucleoprotein U): Hnrnpu<em1Frk>/Hnrnpu<+> PMID:37782669
- Oxtr (oxytocin receptor): Oxtr<tm1.1Knis>/Oxtr<tm1.1Knis> PMID:16249339
- Celf6 (CUGBP, Elav-like family member 6): Celf6<tm1.2Jdd>/Celf6<tm1.2Jdd> PMID:23407934

Identifier: MP:0020351
Synonyms: reduced vocalization
Parent terms: is a abnormal vocalization
